Transcription factor: REL (REL proto-oncogene, NF-kB subunit)
Species: Homo sapiens
Database: ChEA3 tissue library, osteoblast
Content: genes co-expressed with the factor in samples of this tissue

Co-expressed genes (300):
RPAP2, NOPCHAP1, FAM228B, ATXN3, FRK, KIAA2012, OLA1P3, AL023806.1, HLA-DQA1, ATP9B, KLRD1, SLFN12L, UNC80, MGAT4C, RP11-169L17.3, TOGARAM2, ZNF26, MYLK3, GALR1, CCDC125, STK33, WDPCP, GADL1, ATP10B, HELB,
RDH16, MIPOL1, CCDC122, TMEM212, KIR3DX1, HNRNPA1P54, ZNF891, CFAP221, NUGGC, IYD, ALOX12P2, SLC14A2, PRDM7, AKR1B15, ADGRD2, LINC02898, RP11-719K4.7, PTPN7, RP11-307A17.2, SPN, LRRC74B, KIAA1328, RP1-76C18.1, OPHN1, PLEKHD1,
MUC5B, MRPS17P1, DPY19L2P2, HTN1, RP11-188P8.3, ADGRF1, CYP3A5, HTN3, ZBTB8B, RP5-1000K24.2, SLC35E3, DCDC1, OPRD1, SEC14L6, HCAR1, MYO15A, IGSF6, CFAP107, RP11-526A4.1, SACK1F, SULT1B1, SIDT1, REDIC1, SSTR2, KPNA5,
NWD1, RP11-536C10.3, NOS1, RGR, PDE6A, RP11-153I24.5, PLIN5, MCF2L2, ZNF383, ITK, IGHVII-20-3, ZNF713, SLC24A4, FAM241A, TNFRSF9, PPP5D1P, NPAP1, LY9, FAM135B, NCKAP1L, FSIP2, LST1, TMEM182, C4BPB, NPFFR1,
TMPRSS4, ZNF670-ZNF695, KRT18P1, CCDC30, ACOXL, ZNF766, GRHL2, SLC27A5, NCMAP, PCDHA4, ZNF382, RP11-308D16.2, FAM221A, PCBD2, SRGAP3, RP11-221H10.1, MACC1, ACSM2A, RP11-346C16.6, ASB3, CYP4F8, ZNF554, FTO, VWA5B1, RP11-10O17.1,
CYSLTR1, ZC3H11D, CFAP54, CA5A, RP11-398A8.1, AP005901.1, MYH7B, CHRNA7, LIN28A, ASTN2, E2F3P2, RASEF, CYP1A2, POTEC, YBX1P7, GRAMD4P3, CALB1, CFAP97D1, HBM, AL596220.1, LRRC57, NEDD4, ZC3H12D, HP, NIBAN3,
EPPIN, IL12RB1, SPINK9, SV2B, CDH7, GUSBP3, MTRFR, MOGAT3, AGBL1, RP11-153M7.3, BLOC1S6, RPS6KA5, MTCO1P4, RP11-399F4.1, RP4-717M23.2, ZNF483, C12orf60, RP1-85D24.3, DNAH2, SCIMP, ZIK1P1, ORC4, SLC44A3-AS1, FCAR, RP11-74M13.4,
C4orf36, IKZF3, TPH2, GRIN2B, RASSF6, SAG, RNF125, GLIPR1L2, KCNJ5, GYG2P1, MORC4, LILRA2, CFAP92, A2ML1, GFI1B, L2HGDH, FAM153B, USP8, KLHL6, SLC28A2, CRX, SLC6A20, TCEANC, TTC7B, ABHD12B,
RP11-589C21.1, F2RL3, CTCFL, AC073065.3, CFAP74, RP11-402K9.1, RP11-347H15.1, ZNF556, RPL21P122, TTC6, NANOG, IGKV1-33, RP11-116O11.2, OR11H1, DNAJC19P6, PIGR, RP11-586D19.1, ADGRV1, ALDH8A1, C16orf82, SCNN1G, GNRHR2, TRIM72, FGF13, MROH7,
SHISAL2A, ATP1A4, MAB21L3, CLEC3A, RP11-270M14.1, SFTPB, CFTR, PGM5P2, AC002486.2, AKIRIN2P1, IGKV1OR22-1, IPPKP1, ACBD7, SLC25A45, SLC4A5, SYT17, SPATS1, TCEAL4P1, KLC3, CATSPERG, FCRL2, VAV1, TMPRSS3, KB-1562D12.2, RP11-568G20.2,
SPP2, TMEM213, KIF6, AC008072.1, COL28A1, HAMP, GAB2, RP11-748L13.2, ANXA13, TBC1D8B, MRLN, HERC2P5, GRM6, TMEM225, DDX25, C12orf76, HBG2, RBFOX3, AKR1D1P1, IGFL4, REXO1L1P, LYPD5, HMGB3P18, CCL22, HERC2P8,
RP4-682E18.1, RP11-124L9.2, CTD-2022H16.1, MTND4P11, CCR4, AC073333.1, LILRB4, ATCAY, AC156455.2, PGPEP1, RP11-823P9.3, OR7D2, ZNF774, TMC2, RP13-643D4.1, ZNF445, SVOP, RP11-124D2.7, FGD2, NOX5, SLC16A10, CYP4A11, PTCHD1, CD22, SMPD4P1
